Organism: Homo sapiens
Source: ChEA3 tissue library, breast
Content: genes co-expressed with the factor in samples of this tissue

Co-expressed genes (300):
OAZ2, SIAE, NUDT19P3, RP11-427G18.1, YWHAEP4, RP11-761B3.1, DYNLT3P1, MTND3P13, RP1-139G21.4, AC004945.1, AC074338.5, AC073264.6, RP11-955H22.4, MINAR2, RHOXF1P2, AC002075.4, RP1-125I3.4, ACTR3BP1, VN1R40P, LRTM1, PGAP1, AC008914.1, GARS1P1, RP11-447E20.1, TMEM107,
HMGB3P30, RIC8B, AC093084.1, TSPAN7, HMGB3P12, GSG1L, CTD-2537I9.19, PHB1P15, KRTAP2-1, RP11-643A5.1, DISP2, PTCH2, ST13P14, RPL5P26, RP11-395C17.1, RP11-533K11.1, RP11-407N17.2, ENOX1, RP11-481N16.1, RP11-54F2.1, RP11-299A16.1, APOOP2, CTB-161M19.2, TRO, GSTT4,
BCDIN3D, HMGN2P18, PRR13P7, MYOG, CNKSR2, ATP6V1G1P6, RNASEH2B, TIAL1, DCUN1D3, FOXL1, WNT3, ACTG1P14, PAK3, CCBE1, SLX4IP, TTI2, FEZF2, TOX4, UBTFL9, ZKSCAN8P2, PRR13P1, AC003002.4, GPR85, ZNF354B, CSKMT,
AC009299.5, RPLP1P13, RPGRIP1, AC096664.2, RP11-416K24.1, FABP5P3, CTD-2369P2.10, OR8B5P, FAM76A, TTLL5, RNF150, ABC13-47488600E17.1, FAM110B, DUX4L51, TIMM50, SENP2, MTHFD2P1, AKR1B1P4, GABBR2, CELF4, RP11-113I24.1, PPM1N, RP11-719N22.1, SCUBE1, TXNDC8,
RP11-174O3.1, SLC25A1P4, STUM, XXBAC-B562F10.12, SDC3, TTC39C, EFR3B, LCOR, STK33P1, FLNC, HS3ST4, XXBAC-BPG118E17.10, MTATP6P18, LRRC37A, RP11-844G16.1, ZNF527, ERCC4, PATE3, UBA52P8, RP11-487I5.4, MAGED4, TAF1D, TRIM38, ZNF578, SYT14,
RP11-43P5.1, RP11-324F21.1, CH17-232I21.1, RP11-234B24.5, GRM3, ZNF638, COLEC12, FMR1, RP11-302M6.4, PDGFA, RP11-674I16.1, TEX101, AC138649.1, AC008280.3, COA6, LACTBL1, PTGIR, ZFHX3, ETFBKMT, CDCP2, SKOR2, PCNX2, RP1-223H12.5, WDR36, OR7E110P,
ZSWIM1, MIA2, NPTX1, TRIM72, PPIE, HMGN1P14, DUX4L52, GS1-531I17.2, ZNF462, SCN9A, RP1-315G1.1, RNY4P13, HTATSF1, DAW1, RP11-93O17.2, FOXF1, AGKP1, RP1-203P18.1, SETP12, RP11-393I23.3, COX6B1P7, AL139333.1, RPL12P24, CDC5L, ISCUP1,
KIAA1210, SELENOWP1, NEFLP1, F8A2, TNFRSF13C, SRGAP2B, RANP2, RPL18AP7, OR10K1, SRD5A3P1, AC073055.2, RP11-98D18.7, ELAVL3, BLTP3A, AC110602.1, ZNF280B, HMGB3P20, MARCHF4, AC073476.1, SGIP1, LILRB1, IFNL4P1, PGBD4, RP11-46A10.8, MICA,
WNT5B, H3-7, H3P41, DDX55P1, MEIS2, REPS2, KRASP1, KLLN, SULT1A1, FZD2, MON1B, RSU1P3, CHST5, PPIAP14, AE000660.4, AC002310.13, TOR4A, RBM17P4, KRTAP10-5, POU3F3, SLC30A7, MARK2P11, HINT3, OR7E122P, MRGPRF,
RP11-200A13.1, ZNF70, SP8, FSCN1P1, DPF3, DPP9, RP11-144C15.1, AC007881.4, RP11-622J9.1, RBPJ, RP11-473P24.2, ANKS1B, AC010740.1, PCDHGB9P, RP11-49E18.1, KMT5AP1, TRHDE, FRG2KP, CTC-308K20.3, PDLIM2, ANKRD30BL, GS1-309P15.3, NTF6G, CELF5, LDHAL6EP,
EMX2, RP11-710N8.3, C10orf55, OR10H3, RP1-269O5.3, AC091493.1, LANCL3, RP11-438L7.3, CTA-331F8.1, SUZ12P1, RP11-829H16.5, ST8SIA1, RELN, RP11-460I13.6, MAP1A, FOXD1, SLC30A4, RP11-359B20.1, RP11-108B14.4, LMO3, CTD-2158P22.4, GAS6, OR52I1, CD46P1, NHLRC2,
FANK1, SCAND3, GBP1P1, CEP295NL, EIF4A2, TCF21, RP11-449L13.2, RP11-302I18.1, CTBP2P8, RGMB, RP11-104C4.4, RP11-350G24.2, RBPMSLP, RP11-852E15.1, FBXL18, BAG4, RP11-315O8.1, NOP56, BROX, MVP, OR9Q1, AC078899.1, CTD-2138O14.1, ARGFX, AC024060.1

Transcription factor: FOXF2 (forkhead box F2)
